# HP_CONGENITAL_POSTERIOR_URETHRAL_VALVE

Organism: Homo sapiens
Source: MSigDB 2026.2.Hs, Human Phenotype Ontology

Congenital posterior urethral valve. A developmental defect resulting in an obstructing membrane in the posterior male urethra. [eMedicine:1016086, https://orcid.org/0000-0002-0736-9199]

Members (9):
APC2, BNC2, CHASERR, CHRM3, HNRNPH1, IGF2, MID1, NSD1, SRCAP

Exact source: HP:0010957
